Organism: Homo sapiens
Source: RegNetwork

Targets (1):
- POLR3E (RNA polymerase III subunit E)

Regulator: POLR3D (RNA polymerase III subunit D)
